# mitotic DNA replication maintenance of fidelity

Organism: Schizosaccharomyces pombe
Source: Gene Ontology annotations
Aspect: biological process
Evidence codes: IMP mutant phenotype; TAS traceable author statement

Any maintenance of fidelity that is involved in mitotic cell cycle DNA replication.

Genes annotated directly (2):
- rnh1 (ribonuclease H Rnh1): involved in, TAS PMID:28717002
- ubp15 (ubiquitin hydrolase Ubp15): involved in, IMP PMID:27151298

Further genes annotated to more specific terms (15):
rqh1 rpn10 pcf3 ctp1 pcf1 rad50 rad52 pmt3 srs2 rad51 fbh1 nup132 pfh1 exo1 pcf2

Identifier: GO:1990505
Synonyms: maintenance of fidelity involved in mitotic cell cycle DNA replication; maintenance of fidelity involved in mitotic DNA replication
Parent terms: is a cell cycle DNA replication maintenance of fidelity; is a mitotic cell cycle process; part of mitotic DNA replication
Child terms with annotated genes: mitotic recombination-dependent replication fork processing (15)
